VD4
Caenorhabditis elegans, WormBase anatomy annotations

Ventral cord motor neuron, innervates ventral body muscles, probably reciprocal inhibitor

Identifier: WBbt:0004603
Parent terms: is a ventral cord neuron; is a VD neuron

Genes expressed here (15):
- ced-10 (Ras-related protein ced-10): WBPaper00005004
- ceh-13 (Homeobox protein ceh-13): WBPaper00060123 | enriched, WBPaper00066550
- dop-3 (Dopamine receptor 3): WBPaper00060815
- flp-3 (TPLGTMRF-amide): WBPaper00060815
- ina-1 (Integrin alpha ina-1): WBPaper00057276
- kin-20 (Casein kinase I isoform delta): WBPaper00059048
- lin-39 (Homeobox protein lin-39): WBPaper00059042; WBPaper00060123; WBPaper00062521 | enriched, WBPaper00066550
- lin-41 (Protein lin-41): WBPaper00061922
- mab-5 (Homeobox protein mab-5): WBPaper00060123; WBPaper00062521
- npr-1 (Neuropeptide receptor npr-1): WBPaper00005157
- unc-25 (Glutamate decarboxylase;Glutamate decarboxylase 1): WBPaper00003350; WBPaper00003619; WBPaper00050266; 1 more | enriched, WBPaper00061651
- unc-30 (Homeobox domain-containing protein;Homeobox protein unc-30): WBPaper00059042; WBPaper00060123 | enriched, WBPaper00061651
- unc-46 (Lysosome-associated membrane glycoprotein 5): WBPaper00050266; WBPaper00060815 | enriched, WBPaper00061651
- unc-47 (Vesicular GABA transporter): WBPaper00002911; WBPaper00003619; WBPaper00050266 | enriched, WBPaper00061651
- unc-55 (Nuclear hormone receptor unc-55): WBPaper00041941

Genes expressed here: WBPaper00060123 (20):
alr-1, ceh-100, ceh-18, ceh-20, ceh-21, ceh-30, ceh-38, ceh-39, ceh-41, ceh-44, ceh-48, ceh-58, ceh-74, ceh-82, ceh-88, ceh-89, dve-1, nsy-7, unc-62, zag-1

Genes expressed here: enriched, WBPaper00061651 (52):
aat-3, C06E7.2, C46C2.2, cah-2, cebp-1, cle-1, ctc-2, ctc-3, ears-1, eat-6, F14B8.5, F21D12.3, F28E10.1, F46A8.13, F58F9.1, glna-3, H14E04.3, hsp-70, kcc-2, lntl-1, M04F3.4, mab-9, madd-4, mua-3, nac-3,
nlp-15, nssp-19, oig-1, pck-1, pfn-1, R05D7.3, rilp-1, rskn-1, smvt-1, snb-1, T05H10.1, T13A10.2, T20B3.14, tent-5, tpan-1, tsp-7, ttr-39, twk-46, unc-18, unc-70, unc-76, W07E11.1, Y43F8B.2, Y53F4B.45, Y67D8C.9,
ZK121.2, ZK54.3

Genes expressed here: enriched, WBPaper00061651; WBPaper00066550 (18):
chdp-1 D1079.1 E04F6.10 F54E12.2 flp-15 ida-1 ilys-4 nlp-78 nssp-12 nssp-7 spi-4 twk-43 ubq-1 unc-115 Y54E2A.10 Y64G10A.7 zip-2 ZK380.6

Genes expressed here: enriched, WBPaper00066550 (71):
acr-9, acy-4, aqp-2, btbd-10, C34B2.9, cal-2, CD4.1, ckr-2, cox-7C, cpd-2, cwn-2, des-2, E04F6.9, exp-2, F11D5.1, F13E6.1, F22B7.9, F26E4.3, F38B2.4, F39B3.7, F45E1.1, F52D10.2, F55C10.5, faxc-1, flp-9,
frm-1, frpr-7, git-1, gnrr-1, hosl-1, hpo-28, lev-11, lgc-50, lgc-9, linc-7, lrch-1, lurp-1, mboa-1, mboa-7, mec-12, mig-13, mom-5, msa-1, nas-29, nlp-13, nlp-61, nosr-1, npr-25, nssp-32, nssp-58,
pccb-1, pck-2, pdhk-2, pha-1, prk-1, pxn-1, R05G6.10, R10E11.6, ser-2, str-155, sym-3, T07F12.4, T10B10.4, twk-30, txt-13, tyra-2, unc-54, unc-57, VM106R.1, Y41C4A.17, ZK652.8
